dystrophin-associated glycoprotein complex
Gallus gallus, Gene Ontology annotations

A multiprotein complex that forms a strong mechanical link between the cytoskeleton and extracellular matrix; typical of, but not confined to, muscle cells. The complex is composed of transmembrane, cytoplasmic, and extracellular proteins, including dystrophin, sarcoglycans, dystroglycan, dystrobrevins, syntrophins, sarcospan, caveolin-3, and NO synthase.

Identifier: GO:0016010
Synonyms: DGC; dystrophin glycoprotein complex
Parent terms: is a glycoprotein complex; is a plasma membrane protein complex
Child terms with annotated genes: dystroglycan complex (8); syntrophin complex (2)
Aspect: cellular component
Evidence codes: IBA biological aspect of ancestor; IEA electronic annotation

Genes annotated directly (2):
- DMD (dystrophin): part of, IBA; IEA
- UTRN (utrophin): part of, IBA; IEA

Genes annotated directly: part of, IBA (4):
- DRP2 (dystrophin related protein 2)
- SNTA1 (syntrophin alpha 1)
- SNTB2 (syntrophin beta 2)
- SNTG2 (syntrophin gamma 2)

Genes annotated directly: part of, IEA (6):
- CAV3 (caveolin 3)
- DAG1 (dystroglycan 1)
- LOC101750972 (dystroglycan-like)
- PGM5 (phosphoglucomutase 5)
- SGCE (sarcoglycan epsilon)
- SSPN (sarcospan)

Further genes annotated to more specific terms (6):
- SGCA (sarcoglycan alpha)
- SGCB (sarcoglycan beta)
- SGCD (sarcoglycan delta)
- SGCG (sarcoglycan gamma)
- SGCZ (sarcoglycan zeta)
- SNTG1 (syntrophin gamma 1)
